Rho protein signal transduction
Xenopus laevis, Gene Ontology annotations

An intracellular signaling cassette in which a small monomeric GTPase of the Rho subfamily relays a signal.

Identifier: GO:0007266
Synonyms: Rho mediated signal transduction
Parent terms: is a small GTPase-mediated signal transduction
Aspect: biological process
Evidence codes: IC inferred by curator; IEA electronic annotation; ISS sequence or structural similarity

Genes annotated directly (3):
- phactr4.L (phosphatase and actin regulator 4 L homeolog): acts upstream of or within, ISS; IEA
- phactr4.S (phosphatase and actin regulator 4 S homeolog): acts upstream of or within, ISS; IEA
- rock1.L (Rho-associated, coiled-coil containing protein kinase 1 L homeolog): acts upstream of or within, IEA | involved in, IC PMID:28427856

Genes annotated directly: acts upstream of or within, IEA (13):
- arhgdia.L (Rho GDP dissociation inhibitor (GDI) alpha L homeolog)
- arhgdib.L (Rho GDP dissociation inhibitor (GDI) beta L homeolog)
- arhgdib.S (Rho GDP dissociation inhibitor (GDI) beta S homeolog)
- arhgdig.L (Rho GDP dissociation inhibitor (GDI) gamma L homeolog)
- arhgdig.S (Rho GDP dissociation inhibitor (GDI) gamma S homeolog)
- arhgef11.L (Rho guanine nucleotide exchange factor 11 L homeolog)
- arhgef11.S (Rho guanine nucleotide exchange factor 11 S homeolog)
- ctnnal1.S (catenin alpha-like 1 S homeolog)
- gna13.L (guanine nucleotide binding protein (G protein), alpha 13 L homeolog)
- gna13.S (guanine nucleotide binding protein (G protein), alpha 13 S homeolog)
- rock1.S (Rho-associated, coiled-coil containing protein kinase 1 S homeolog)
- rock2.L (Rho-associated, coiled-coil containing protein kinase 2 L homeolog)
- rock2.S (Rho-associated, coiled-coil containing protein kinase 2 S homeolog)
